ZNF326 (Homo sapiens): relations recorded in MSigDB transcription factor motif sets

ZNF326 has its expression controlled by GATA1; REPIN1; TCF3.